# ZBED5-AS1

Organism: Homo sapiens
Source: miEAA, NPInter precursor

microRNAs (2):
hsa-mir-6838, hsa-mir-107
